Terrapene nelsoni: curated Gene Ontology annotations
Source: UniProt-GOA
Evidence codes: ISS sequence or structural similarity

mitochondrial inner membrane (cellular component, GO:0005743)
- MT-CYB (Cytochrome b): located in, ISS
